female genitalia
Drosophila melanogaster, Alliance of Genome Resources curated wild-type expression

Set of internal and external structures, originating from abdominal segments 8 and 9, that makes up the genital apparatus (McQueen et al., 2022). It develops from the female genital-primordium part of the genital disc (McQueen et al., 2022).

Identifier: FBbt:00004827
Parent terms: is a genitalia; is a female-specific anatomical entity; part of female terminalia

Genes expressed here (4):
- mir-310 (mir-310 stem loop): (adult stage, in situ reporter) PMID:20615957
- js (jiangshi): (adult stage, in situ reporter) PMID:35595239
- unc-4 (unc-4): (adult stage, in situ reporter) PMID:32216875
- dsx (doublesex): (adult stage, in situ reporter) PMID:31612860; (adult stage, in situ reporter) PMID:20305646
